Organism: Homo sapiens
Source: Enrichr library lncHUB lncRNA Co-Expression
Set type: genes whose expression correlates most with the named gene across public RNA-seq samples
Resource: https://amp.pharm.mssm.edu/lnchub/

Genes (100):
DOP1B, RAB3B, ZNF229, SEC22C, PPP3CA, THRAP3, KLK3, ZNF227, ZNF880, TXNDC16, G3BP2, ZBTB10, RWDD2A, DMXL1, NAALADL2, RANBP2, ZNF350, ZNF616, ERGIC1, HOMER2, TMPRSS2, BEND4, TUT7, DPY19L3, NWD1,
ACACA, ZNF549, ZNF827, ZNF813, ARHGAP6, FOXA1, ZNF134, CAB39L, CDK19, RERE, ZNF649, ZNF615, FBXO25, SERINC5, ZNF761, KIAA1143, PM20D2, ZNF329, ZNF845, RNF41, ARFGEF3, STEAP2, MIA3, HOXB13, ZNF550,
CPNE4, ABCC4, CAMKK2, ZNF112, ZNF253, ATP2C1, NKX3-1, CREB3L4, SPDEF, HECTD4, ZNF285, TESK2, TMEM87A, GOLM1, PHF12, CHD6, ZNF347, ACSL3, ZNF776, PABPC1L2B, ZIK1, THUMPD1, TRIM36, SLC30A4, ZNF235,
ZNF418, CDYL2, ZNF525, ZNF772, PRKD1, PABPC1L2A, SLC45A3, PGM3, PPM1H, ZNF677, ZNF613, ARHGEF38, PDE9A, ZSCAN12, ZNF577, ZNF501, ZNF773, ZNF765, ZNF610, TRPM8, ZNF606, ZNF614, HDLBP, SH3RF1, ZNF470

Gene set: ZNF649-AS1
